Atg12-Atg5-Atg16 complex (GO:0034274)
Rattus norvegicus, miEAA, GO Annotations indirect mature

microRNAs (1):
rno-miR-152-3p
